# hereditary spastic paraplegia 18B

Organism: Homo sapiens
Source: Alliance of Genome Resources disease annotations
Evidence codes: IAGP association of genotype and phenotype

A hereditary spastic paraplegia 18 that has material basis in homozygous mutation in the ERLIN2 gene on chromosome 8p11.

Associated genes (1):
- ERLIN2 (ER lipid raft associated 2): implicated, IAGP

Identifier: DOID:0070641
Synonyms: autosomal recessive spastic paraplegia 18; autosomal recessive spastic paraplegia 18B; autosomal recessive spastic paraplegia type 18; IDMDC; intellectual disability, motor dysfunction, and joint contractures; spastic paraplegia 18B
Parent terms: is a autosomal recessive disease; is a hereditary spastic paraplegia 18
